Cell type: CGE_293, allen brain
Species: Homo sapiens
Database: Human Reference Atlas ASCT+B tables
Located in: gray matter of forebrain
Organ: allen brain
References: Siletti, Kimberly et al. 2022. "Transcriptomic diversity of cell types across the adult human brain." bioRxiv. https://doi.org/10.1101/2022.10.12.511898; https://doi.org/10.1101/2022.10.12.511898

Gene markers (3):
- IQGAP2 (IQ motif containing GTPase activating protein 2)
- RP11-197H3.1
- HS3ST3A1 (heparan sulfate-glucosamine 3-sulfotransferase 3A1)
